ClinVar Gene-Phenotype Associations
Organism: Homo sapiens
Source: Harmonizome
SNP-phenotype associations curated by ClinVar users from various sources

## Gm2-gangliosidosis, chronic
Genes: HEXA

## Short stature, idiopathic, autosomal
Genes: GHR, GHSR

## Charcot-Marie-Tooth disease, axonal, type 2r
Genes: TRIM2

## Leber congenital amaurosis 5
Genes: LCA5

## Leukocyte adhesion deficiency type 1
Genes: ITGB2

## Congenital adrenal hyperplasia
A steroid inherited metabolic disorder that is characterized by adrenal insufficiency and variable degrees of hyper or hypo androgeny manifestations resulting from steroidogenic enzyme deficiency. (Human Disease Ontology, DOID_0050811)
Genes: CYP11B1

## Myasthenic syndrome, congenital, fast-channel
Genes: CHRNA1, CHRND

## Epidermolysis bullosa, lethal acantholytic
Genes: DSP

## Ciliary dyskinesia, primary, 22
Genes: ZMYND10

## Congenital muscular dystrophy due to partial LAMA2 deficiency
Genes: LAMA2

## Cortisone reductase deficiency 2
Genes: HSD11B1

## Weill-Marchesani-like syndrome
Genes: ADAMTS17

## Cardiac valvular dysplasia, X-linked
Genes: FLNA

## Acromicric dysplasia
Acromicric dysplasia is a rare bone dysplasia characterized by short stature, short hands and feet, mild facial dysmorphism, and characteristic X-ray abnormalities of the hands. (Orphanet Rare Disease Ontology, Orphanet_969)
Genes: FBN1

## Amyotrophic lateral sclerosis 20
A type of ALS with juvenile onset caused_by mutation located_in HNRNPA1 gene located_in chromosome 12. (Human Disease Ontology, DOID_0060211)
Genes: HNRNPA1

## Peeling skin syndrome, acral type
Genes: TGM5

## Mandibular hypoplasia, deafness, progeroid features, and lipodystrophy syndrome
Genes: POLD1

## Myopathy, actin, congenital, with cores
Genes: ACTA1

## Hodgkin lymphoma
A lymphoma that is marked by the presence of a type of cell called the Reed-Sternberg cell. (Human Disease Ontology, DOID_8567)
Genes: KLHDC8B

## Autosomal dominant progressive external ophthalmoplegia with mitochondrial DNA deletions 4
Genes: POLG2

## Ciliary dyskinesia, primary, 14
Genes: CCDC39

## Inclusion body myopathy 2
A myositis that is characterized by slowly progressive weakness and wasting of both distal and proximal muscles, most apparent in the muscles of the arms and legs that can occur in a sporadic or hereditary forms. (Human Disease Ontology, DOID_3429)
Genes: GNE

## Glycogen storage disease type IXa1
Genes: PHKA2

## Tumoral calcinosis, familial, normophosphatemic
Genes: SAMD9

## Porphobilinogen synthase deficiency
Genes: ALAD

## Steel syndrome
Genes: COL27A1

## Cataract 15, multiple types
Genes: MIP

## Gray platelet syndrome
Gray platelet syndrome (GPS) is a rare inherited bleeding disorder characterized by macrothrombocytopenia, myelofibrosis, splenomegaly and typical gray appearance of platelets on Wright stained peripheral blood smear. (Orphanet Rare Disease Ontology, Orphanet_721)
Genes: NBEAL2

## Polycystic kidney disease 2
Genes: PKD2

## Primary autosomal recessive microcephaly 3
Genes: CDK5RAP2

